# positive regulation of cytokinesis

Organism: Sus scrofa
Source: Gene Ontology annotations
Aspect: biological process
Evidence codes: IBA biological aspect of ancestor; IEA electronic annotation; IMP mutant phenotype; ISS sequence or structural similarity

Any process that activates or increases the frequency, rate or extent of the division of the cytoplasm of a cell, and its separation into two daughter cells.

Genes annotated directly (8):
- AURKB (aurora kinase B): involved in, ISS
- CDC14B (cell division cycle 14B): involved in, IBA
- CDC42 (cell division cycle 42): involved in, IEA; ISS
- CENPV (centromere protein V): involved in, IBA
- CSPP1 (centrosome and spindle pole associated protein 1): involved in, IEA; IBA
- MAP10 (microtubule associated protein 10): involved in, IBA; IEA
- PKP4 (plakophilin 4): involved in, ISS
- RHOA (ras homolog family member A): involved in, IMP PMID:25485583; IEA

Genes annotated directly: involved in, IEA (15):
CDC6 CIT CUL3 CXCR5 DRD3 GIPC1 KIF14 KIF20B PKN2 PRKCE RACGAP1 RXFP3 SPAST SSTR5 TAS1R2

Further genes annotated to more specific terms (6):
- ARF6 (ADP ribosylation factor 6)
- WNK1 (WNK lysine deficient protein kinase 1)
- NUP62 (nucleoporin 62)
- EXOC7 (exocyst complex component 7)
- RAB11FIP3 (RAB11 family interacting protein 3)
- RAB11A (RAB11A, member RAS oncogene family)

Identifier: GO:0032467
Synonyms: up regulation of cytokinesis; up-regulation of cytokinesis; upregulation of cytokinesis
Parent terms: is a regulation of cytokinesis; is a positive regulation of cell division; is a positive regulation of cell cycle process
Regulates: positively regulates cytokinesis
Child terms with annotated genes: positive regulation of mitotic cytokinesis (7)
